hydrolase activity, hydrolyzing N-glycosyl compounds
Bos taurus, Gene Ontology annotations

Catalysis of the hydrolysis of any N-glycosyl bond.

Identifier: GO:0016799
Parent terms: is a hydrolase activity, acting on glycosyl bonds
Child terms with annotated genes: ADP-ribosylarginine-[protein] hydrolase activity (2); NAD+ nucleosidase activity (2); purine nucleosidase activity (1); DNA N-glycosylase activity (12); NAD+ nucleosidase activity, cyclic ADP-ribose generating (4); 5-hydroxymethyl-dUMP N-hydrolase activity (3); ADP-ribosylserine-[protein] hydrolase activity (1); ADP-ribosylglutamate-[protein] hydrolase activity (3)
Aspect: molecular function
Evidence codes: IEA electronic annotation

Genes annotated directly: enables, IEA (7):
NEIL2 UNG DNPH1 NEIL3 NEIL1 LOC132342133 MAN2A2

Further genes annotated to more specific terms (21):
ADPRH, ADPRHL1, ADPRS, BST1, CD38, DCTD, LOC101907622, MACROD1, MACROD2, MBD4, MPG, MUTYH, NTHL1, OARD1, OGG1, PCNA, QNG1, SARM1, SIRAL1, SMUG1, TDG
